# positive regulation of estradiol secretion

Organism: Sus scrofa
Source: Gene Ontology annotations
Aspect: biological process
Evidence codes: IDA direct assay; IEA electronic annotation

Any process that activates or increases the frequency, rate or extent of estradiol secretion.

Genes annotated directly (4):
- IL1B (interleukin 1 beta): involved in, IDA PMID:24139936
- IL6 (interleukin 6): involved in, IDA PMID:24139936
- SPP1 (secreted phosphoprotein 1): involved in, IEA
- TNF (tumor necrosis factor): involved in, IDA PMID:24139936

Identifier: GO:2000866
Synonyms: positive regulation of oestradiol secretion
Parent terms: is a positive regulation of steroid hormone secretion; is a regulation of estradiol secretion
Regulates: positively regulates estradiol secretion
